ventral nerve cord (part 1 of 2)
Caenorhabditis elegans, Alliance of Genome Resources curated wild-type expression

a large process bundle that runs along the vental mid-line extending from the ventral region of the nerve ring.

Identifier: WBbt:0005829
Parent terms: is a Anatomy; part of somatic nervous system

Genes expressed here (531):
- vrk-1: (Nematoda Life Stage, in situ reporter) PMID:19679119
- sta-1 (Signal transducer and activator of transcription 1): (Nematoda Life Stage, immunohistochemistry) PMID:16873887; (Nematoda Life Stage, immunohistochemistry) PMID:16401427; 1 more
- ztf-17: (Nematoda Life Stage, in situ reporter) PMID:17244357
- dnc-2: (Nematoda Life Stage, in situ reporter) PMID:21611156
- arr-1: (Nematoda Life Stage, in situ reporter) PMID:15878875; (Nematoda Life Stage, immunohistochemistry) PMID:15878875
- ceh-57: (Nematoda Life Stage, in situ reporter) PMID:17244357
- dmd-9: (Nematoda Life Stage, in situ reporter) PMID:17244357
- unc-9 (Innexin;Innexin unc-9): (Nematoda Life Stage, in situ reporter) PMID:16434400
- glb-3: (Nematoda Life Stage, in situ reporter) PMID:18844991; (Nematoda Life Stage, in situ reporter) PMID:36370505
- ins-8: (Nematoda Life Stage, in situ reporter) PMID:11274053; (Nematoda Life Stage, in situ reporter) PMID:23539137
- ehs-1: (Nematoda Life Stage, immunohistochemistry) PMID:11483962
- aptf-4 (Transcription factor aptf-4): (Nematoda Life Stage, in situ reporter) PMID:17244357
- lsy-27: (Nematoda Life Stage, in situ reporter) PMID:17244357
- ncam-1: (all stages Ce, expression assay) PMID:32632143
- exc-7: (Nematoda Life Stage, in situ reporter) PMID:10403820; (L1 larva Ce, expression assay) PMID:32550450
- dgn-1: (Nematoda Life Stage, in situ reporter) PMID:16611689
- atx-2: (Nematoda Life Stage, in situ reporter) PMID:11303786
- snf-11: (Nematoda Life Stage, in situ reporter) PMID:15542610
- npr-29: (Nematoda Life Stage, in situ reporter) PMID:34549172
- ppfr-1: (Nematoda Life Stage, in situ reporter) PMID:20226079
- sms-1: (Nematoda Life Stage, in situ reporter) PMID:27711049
- sprp-4 (C2H2-type domain-containing protein): (Nematoda Life Stage, in situ reporter) PMID:17244357
- snt-3 (C2 domain-containing protein): (Nematoda Life Stage, in situ reporter) PMID:33570571
- cey-3: (Nematoda Life Stage, in situ reporter) PMID:17244357
- fkh-9: (Nematoda Life Stage, in situ reporter) PMID:12568714
- unc-73: (Nematoda Life Stage, in situ reporter) PMID:16140983
- nlp-19: (Nematoda Life Stage, in situ reporter) PMID:11717458
- nhr-3: (Nematoda Life Stage, in situ reporter) PMID:17244357; (Nematoda Life Stage, in situ reporter) PMID:18284693
- tbb-1: (Nematoda Life Stage, expression assay) PMID:27654945
- glb-13: (Nematoda Life Stage, in situ reporter) PMID:18844991
- let-7: (Nematoda Life Stage, in situ reporter) PMID:23201578
- glb-24: (Nematoda Life Stage, in situ reporter) PMID:18844991
- ins-36: (Nematoda Life Stage, in situ reporter) PMID:23539137
- fozi-1: (Nematoda Life Stage, in situ reporter) PMID:7581455
- ddx-23: (Nematoda Life Stage, in situ reporter) PMID:26601717
- rabx-5: (Nematoda Life Stage, in situ reporter) PMID:32966783
- rhgf-2: (Nematoda Life Stage, in situ reporter) PMID:22363657
- rcat-1: (Nematoda Life Stage, in situ reporter) PMID:17244357
- kin-29: (Nematoda Life Stage, in situ reporter) PMID:15840165
- egl-20 (Protein Wnt): (Nematoda Life Stage, in situ reporter) PMID:30057120
- F58G1.2: (Nematoda Life Stage, in situ reporter) PMID:17244357
- dmsr-2: (Nematoda Life Stage, in situ reporter) PMID:34549172
- nnt-1: (Nematoda Life Stage, in situ reporter) PMID:12223207
- ins-22 (putative insulin-like peptide alpha-type 2): (Nematoda Life Stage, in situ reporter) PMID:11274053
- hsp-16.48: (Nematoda Life Stage, in situ reporter) PMID:1550963
- unc-43: (Nematoda Life Stage, immunohistochemistry) PMID:10647014
- nfya-1: (Nematoda Life Stage, in situ reporter) PMID:17244357
- pck-1: (Nematoda Life Stage, in situ reporter) PMID:32240955
- xbx-6: (Nematoda Life Stage, in situ reporter) PMID:15533247
- adt-1: (Nematoda Life Stage, in situ reporter) PMID:11796737
- unc-53: (Nematoda Life Stage, in situ reporter) PMID:19168673
- paqr-2: (Nematoda Life Stage, in situ reporter) PMID:21712952
- znf-782: (Nematoda Life Stage, in situ reporter) PMID:17244357
- klc-2: (Nematoda Life Stage, in situ reporter) PMID:15563606
- ser-4: (Nematoda Life Stage, in situ reporter) PMID:23023001
- znf-207: (Nematoda Life Stage, in situ reporter) PMID:28553202
- bigr-1: (Nematoda Life Stage, in situ reporter) PMID:27984722
- seu-1: (Nematoda Life Stage, in situ reporter) PMID:17716643
- hid-1: (Nematoda Life Stage, in situ reporter) PMID:11997343; (Nematoda Life Stage, in situ reporter) PMID:21115972
- sir-2.1: (Nematoda Life Stage, in situ reporter) PMID:19896965
- dmd-5: (Nematoda Life Stage, in situ reporter) PMID:17244357
- chd-3: (Nematoda Life Stage, in situ reporter) PMID:11076750; (Nematoda Life Stage, in situ reporter) PMID:21060680
- ric-19: (Nematoda Life Stage, in situ reporter) PMID:11029035
- daf-19: (Nematoda Life Stage, in situ reporter) PMID:17244357
- unc-33 (Amidohydrolase-related domain-containing protein;Protein unc-33): (Nematoda Life Stage, immunohistochemistry) PMID:16236031
- fmo-5: (Nematoda Life Stage, in situ reporter) PMID:28859089
- rskd-1: (Nematoda Life Stage, in situ reporter) PMID:11997343
- arrd-17: (Nematoda Life Stage, in situ reporter) PMID:22300764
- lig-4: (Nematoda Life Stage, in situ reporter) PMID:18284693
- apl-1: (Nematoda Life Stage, in situ reporter) PMID:26125944
- ceh-14: (Nematoda Life Stage, in situ reporter) PMID:17244357
- gsa-1: (Nematoda Life Stage, in situ reporter) PMID:9272860; (Nematoda Life Stage, in situ reporter) PMID:9203577
- ins-23: (Nematoda Life Stage, in situ reporter) PMID:11274053
- lam-3: (Nematoda Life Stage, immunohistochemistry) PMID:12783803
- nhr-183: (Nematoda Life Stage, in situ reporter) PMID:17244357
- nra-4: (Nematoda Life Stage, in situ reporter) PMID:19609303
- ceh-2: (Nematoda Life Stage, in situ reporter) PMID:17244357
- cca-1: (Nematoda Life Stage, in situ reporter) PMID:15914662; (Nematoda Life Stage, in situ reporter) PMID:28165324
- hmg-1.1: (Nematoda Life Stage, in situ reporter) PMID:16777607
- calm-1: (Nematoda Life Stage, in situ reporter) PMID:23223309
- lron-14: (Nematoda Life Stage, in situ reporter) PMID:22138642
- nhr-237: (Nematoda Life Stage, in situ reporter) PMID:17244357
- ncr-2: (Nematoda Life Stage, in situ reporter) PMID:17662536
- attf-6: (Nematoda Life Stage, in situ reporter) PMID:17244357
- ins-38: (Nematoda Life Stage, in situ reporter) PMID:23539137
- C50F4.4: (Nematoda Life Stage, in situ reporter) PMID:18284693
- let-70: (Nematoda Life Stage, immunohistochemistry) PMID:8670823; (Nematoda Life Stage, in situ reporter) PMID:8670823
- glb-20 (GLOBIN domain-containing protein): (Nematoda Life Stage, in situ reporter) PMID:18844991
- nlp-22: (Nematoda Life Stage, in situ reporter) PMID:24301180
- spas-1: (L4 larva Ce, in situ reporter) PMID:32550364
- ant-1.4: (Nematoda Life Stage, in situ reporter) PMID:18498090
- clh-2 (Chloride channel protein): (Nematoda Life Stage, in situ reporter) PMID:10567397; (Nematoda Life Stage, in situ reporter) PMID:11078724
- lim-7: (Nematoda Life Stage, in situ reporter) PMID:17244357
- ceh-24: (Nematoda Life Stage, in situ reporter) PMID:17244357
- cah-1: (Nematoda Life Stage, in situ reporter) PMID:21435556
- gly-2: (Nematoda Life Stage, in situ reporter) PMID:11937505
- tax-6: (Nematoda Life Stage, in situ reporter) PMID:12221132
- acr-2: (Nematoda Life Stage, immunohistochemistry) PMID:23516296
- trxr-2: (Nematoda Life Stage, in situ reporter) PMID:22836943
- nid-1: (Nematoda Life Stage, RNA in situ) PMID:10753123
- unc-36: (Nematoda Life Stage, in situ reporter) PMID:25214488
- eat-20: (Nematoda Life Stage, immunohistochemistry) PMID:10655217
- plr-1 (putative E3 ubiquitin-protein ligase plr-1): (Nematoda Life Stage, in situ reporter) PMID:24401370
- uggt-1: (Nematoda Life Stage, in situ reporter) PMID:32885150; (Nematoda Life Stage, in situ reporter) PMID:18458060; 1 more
- otub-1: (Nematoda Life Stage, in situ reporter) PMID:21611156
- hmgr-1: (Nematoda Life Stage, in situ reporter) PMID:24918786
- unc-76: (Nematoda Life Stage, immunohistochemistry) PMID:9096408
- pop-1: (Nematoda Life Stage, in situ reporter) PMID:17244357
- unc-62: (Nematoda Life Stage, in situ reporter) PMID:23586691; (Nematoda Life Stage, in situ reporter) PMID:19254707; 2 more
- lev-1: (Nematoda Life Stage, in situ reporter) PMID:16466809
- pole-3: (Nematoda Life Stage, in situ reporter) PMID:17244357
- egl-9: (Nematoda Life Stage, in situ reporter) PMID:22252129
- sel-2: (Nematoda Life Stage, in situ reporter) PMID:17215302; (Nematoda Life Stage, in situ reporter) PMID:11997343
- slo-1: (Nematoda Life Stage, in situ reporter) PMID:22131396
- F08D12.7: (Nematoda Life Stage, in situ reporter) PMID:16480708
- daf-8: (Nematoda Life Stage, in situ reporter) PMID:20081192
- irx-1: (Nematoda Life Stage, in situ reporter) PMID:17244357
- unc-11: (Nematoda Life Stage, immunohistochemistry) PMID:10397769; (Nematoda Life Stage, in situ reporter) PMID:10397769
- hsp-16.1: (Nematoda Life Stage, in situ reporter) PMID:1550963
- snt-1: (Nematoda Life Stage, immunohistochemistry) PMID:8391930
- max-2: (Nematoda Life Stage, in situ reporter) PMID:17050621
- glb-28: (Nematoda Life Stage, in situ reporter) PMID:18844991
- iars-1: (Nematoda Life Stage, in situ reporter) PMID:11997343
- vab-1: (Nematoda Life Stage, immunohistochemistry) PMID:19853560
- fmi-1 (Cadherin EGF LAG seven-pass G-type receptor fmi-1): (all stages Ce, in situ reporter) PMID:32631831; (Nematoda Life Stage, in situ reporter) PMID:20876647; 2 more
- vab-3: (Nematoda Life Stage, in situ reporter) PMID:17244357; (Nematoda Life Stage, in situ reporter) PMID:23586691
- sax-2: (Nematoda Life Stage, in situ reporter) PMID:15473964
- C05G5.1: (Nematoda Life Stage, in situ reporter) PMID:17244357; (Nematoda Life Stage, in situ reporter) PMID:21611156
- ins-11: (Nematoda Life Stage, in situ reporter) PMID:23539137
- ins-26: (Nematoda Life Stage, in situ reporter) PMID:23539137
- rhr-2: (larva Ce, in situ reporter) PMID:26872996; (adult Ce, in situ reporter) PMID:26872996
- sec-6: (Nematoda Life Stage, in situ reporter) PMID:22389680
- ceh-12: (Nematoda Life Stage, in situ reporter) PMID:17244357
- lin-7: (Nematoda Life Stage, expression assay) PMID:33526581
- ttx-7: (Nematoda Life Stage, in situ reporter) PMID:16480708
- itsn-1: (Nematoda Life Stage, immunohistochemistry) PMID:17942601; (Nematoda Life Stage, in situ reporter) PMID:17942601
- ref-2 (Zinc finger transcription factor ref-2): (Nematoda Life Stage, in situ reporter) PMID:17244357
- sng-1 (Synaptogyrin homolog 1): (Nematoda Life Stage, immunohistochemistry) PMID:11514616; (Nematoda Life Stage, in situ reporter) PMID:11514616
- mex-5: (Nematoda Life Stage, in situ reporter) PMID:17244357
- dct-13: (Nematoda Life Stage, in situ reporter) PMID:17244357
- ser-1: (Nematoda Life Stage, in situ reporter) PMID:15654117
- ins-4: (Nematoda Life Stage, in situ reporter) PMID:23539137; (Nematoda Life Stage, in situ reporter) PMID:11274053
- cdh-4: (Nematoda Life Stage, RNA in situ) PMID:31488562
- lron-6: (Nematoda Life Stage, in situ reporter) PMID:22138642
- glb-33: (Nematoda Life Stage, in situ reporter) PMID:18844991; (Nematoda Life Stage, in situ reporter) PMID:25666609
- nep-21: (Nematoda Life Stage, in situ reporter) PMID:34549172; (Nematoda Life Stage, in situ reporter) PMID:11223883
- glb-21: (Nematoda Life Stage, in situ reporter) PMID:18844991
- rab-10: (Nematoda Life Stage, in situ reporter) PMID:16394106
- cdc-25.4: (Nematoda Life Stage, in situ reporter) PMID:27770028
- unc-115: (Nematoda Life Stage, in situ reporter) PMID:11182085
- uev-1: (Nematoda Life Stage, in situ reporter) PMID:21179194
- ccch-3: (Nematoda Life Stage, in situ reporter) PMID:17244357
- let-418: (Nematoda Life Stage, in situ reporter) PMID:21060680
- lev-9: (Nematoda Life Stage, in situ reporter) PMID:19794415
- nhr-56: (Nematoda Life Stage, in situ reporter) PMID:17244357
- Y116A8C.19: (Nematoda Life Stage, in situ reporter) PMID:17244357
- ctnb-1 (Beta-catenin-like protein 1 N-terminal domain-containing protein): (Nematoda Life Stage, in situ reporter) PMID:17244357
- php-3: (Nematoda Life Stage, in situ reporter) PMID:17244357
- acs-4: (adult Ce, in situ reporter) PMID:26121959; (larva Ce, in situ reporter) PMID:26121959
- ceh-48: (Nematoda Life Stage, in situ reporter) PMID:17244357
- ceh-22: (Nematoda Life Stage, in situ reporter) PMID:16461282; (Nematoda Life Stage, in situ reporter) PMID:11783006
- lin-41: (Nematoda Life Stage, in situ reporter) PMID:16458514
- ced-10: (Nematoda Life Stage, in situ reporter) PMID:11714673
- atx-3: (Nematoda Life Stage, in situ reporter) PMID:17234717
- efl-2: (Nematoda Life Stage, in situ reporter) PMID:17244357
- glb-9: (Nematoda Life Stage, in situ reporter) PMID:18844991
- pdk-1: (Nematoda Life Stage, in situ reporter) PMID:10364160
- die-1: (Nematoda Life Stage, in situ reporter) PMID:17244357
- vem-1 (Protein vem-1): (Nematoda Life Stage, in situ reporter) PMID:15483120
- ZK643.5: (Nematoda Life Stage, in situ reporter) PMID:7581455
- gly-13: (Nematoda Life Stage, in situ reporter) PMID:9867843
- sptf-3: (Nematoda Life Stage, in situ reporter) PMID:17244357; (Nematoda Life Stage, in situ reporter) PMID:16777607
- flp-18: (Nematoda Life Stage, in situ reporter) PMID:23658528
- rcan-1: (Nematoda Life Stage, in situ reporter) PMID:27871170; (Nematoda Life Stage, in situ reporter) PMID:12684004
- nob-1: (Nematoda Life Stage, in situ reporter) PMID:17244357
- ins-15 (INSulin related): (Nematoda Life Stage, in situ reporter) PMID:23539137
- cwc-15: (Nematoda Life Stage, in situ reporter) PMID:21611156
- ceh-91: (Nematoda Life Stage, in situ reporter) PMID:17244357
- shn-1: (Nematoda Life Stage, immunohistochemistry) PMID:15013747
- sad-1: (Nematoda Life Stage, in situ reporter) PMID:11182085
- hst-2: (Nematoda Life Stage, in situ reporter) PMID:15671174
- unc-104: (adult Ce, in situ reporter) PMID:26877087; (Nematoda Life Stage, in situ reporter) PMID:11356862; 2 more
- unc-69: (Nematoda Life Stage, in situ reporter) PMID:16725058
- glb-23: (Nematoda Life Stage, in situ reporter) PMID:18844991
- hda-4: (Nematoda Life Stage, in situ reporter) PMID:12054517
- fkb-6: (Nematoda Life Stage, in situ reporter) PMID:17610845
- nhr-156: (Nematoda Life Stage, in situ reporter) PMID:17244357
- ceh-58: (Nematoda Life Stage, in situ reporter) PMID:17244357
- kin-19: (Nematoda Life Stage, in situ reporter) PMID:21127398
- oig-2: (Nematoda Life Stage, in situ reporter) PMID:21611156; (Nematoda Life Stage, in situ reporter) PMID:16458514
- avr-15: (Nematoda Life Stage, in situ reporter) PMID:9312045
- mbl-1: (Nematoda Life Stage, expression assay) PMID:38134228; (Nematoda Life Stage, in situ reporter) PMID:22314215
- nhr-213: (Nematoda Life Stage, in situ reporter) PMID:17244357
- lin-12 (lin-12/Notch intracellular domain): (Nematoda Life Stage, in situ reporter) PMID:23305862; (Nematoda Life Stage, in situ reporter) PMID:8647389
- gei-8: (Nematoda Life Stage, in situ reporter) PMID:23484030
- bec-1: (Nematoda Life Stage, in situ reporter) PMID:16111945
- glb-17: (Nematoda Life Stage, in situ reporter) PMID:18844991
- glb-5: (Nematoda Life Stage, in situ reporter) PMID:18844991
- oma-1: (Nematoda Life Stage, in situ reporter) PMID:17244357
- glb-30: (Nematoda Life Stage, in situ reporter) PMID:18844991
- glb-10: (Nematoda Life Stage, in situ reporter) PMID:18844991
- glb-11: (Nematoda Life Stage, in situ reporter) PMID:18844991
- hlh-11: (Nematoda Life Stage, in situ reporter) PMID:19855932
- mgl-2 (G-protein coupled receptors family 3 profile domain-containing protein): (Nematoda Life Stage, in situ reporter) PMID:17244357
- ztf-18: (Nematoda Life Stage, in situ reporter) PMID:17244357
- mec-3: (Nematoda Life Stage, in situ reporter) PMID:2576011
- ncx-4: (Nematoda Life Stage, in situ reporter) PMID:23893482
- ife-4: (Nematoda Life Stage, in situ reporter) PMID:15601834
- npr-16: (Nematoda Life Stage, in situ reporter) PMID:16480708
- ins-34: (Nematoda Life Stage, in situ reporter) PMID:23539137
- glr-1: (Nematoda Life Stage, in situ reporter) PMID:22855524; (Nematoda Life Stage, in situ reporter) PMID:15820693; 1 more
- arf-1: (Nematoda Life Stage, in situ reporter) PMID:15576487
- cdh-3: (Nematoda Life Stage, RNA in situ) PMID:31488562
- nhr-123: (Nematoda Life Stage, in situ reporter) PMID:17244357
- hex-1: (Nematoda Life Stage, in situ reporter) PMID:17636254
- unc-29: (Nematoda Life Stage, immunohistochemistry) PMID:15457263
- sdn-1: (Nematoda Life Stage, immunohistochemistry) PMID:15456854; (Nematoda Life Stage, in situ reporter) PMID:28576860
- hsp-16.41: (Nematoda Life Stage, in situ reporter) PMID:1550963
- fkh-7: (Nematoda Life Stage, in situ reporter) PMID:23586691
- csnk-1: (Nematoda Life Stage, in situ reporter) PMID:37099597
- pad-2: (Nematoda Life Stage, in situ reporter) PMID:15233996
- akt-1: (all stages Ce, in situ reporter) PMID:31907982
- ceh-85: (Nematoda Life Stage, in situ reporter) PMID:17244357
- icd-1: (Nematoda Life Stage, immunohistochemistry) PMID:12944970
- ncs-2: (Nematoda Life Stage, in situ reporter) PMID:34323215; (Nematoda Life Stage, in situ reporter) PMID:34549172
- cle-1: (Nematoda Life Stage, expression assay) PMID:39568805; (Nematoda Life Stage, immunohistochemistry) PMID:11257122
- R07G3.8 (CYRIA/CYRIB Rac1 binding domain-containing protein): (Nematoda Life Stage, in situ reporter) PMID:17244357
- sin-3: (Nematoda Life Stage, in situ reporter) PMID:17506990
- mir-86: (all stages Ce, in situ reporter) PMID:20226079
- exoc-7: (Nematoda Life Stage, in situ reporter) PMID:22389680
- mig-14: (Nematoda Life Stage, in situ reporter) PMID:18160347
- drp-1: (Nematoda Life Stage, in situ reporter) PMID:10619028
- W09C5.1: (Nematoda Life Stage, in situ reporter) PMID:21611156
- acy-1: (Nematoda Life Stage, in situ reporter) PMID:9724641
- myrf-1: (Nematoda Life Stage, in situ reporter) PMID:21989027
- str-250: (Nematoda Life Stage, in situ reporter) PMID:29293491
- ins-17: (Nematoda Life Stage, in situ reporter) PMID:25372608; (Nematoda Life Stage, in situ reporter) PMID:23132577; 1 more
- prps-1: (Nematoda Life Stage, in situ reporter) PMID:31138122
- npr-21: (Nematoda Life Stage, in situ reporter) PMID:17244357
- ifp-1: (Nematoda Life Stage, in situ reporter) PMID:29511101
- ceh-74: (Nematoda Life Stage, in situ reporter) PMID:17244357
- cnx-1: (Nematoda Life Stage, in situ reporter) PMID:18458060; (Nematoda Life Stage, in situ reporter) PMID:16256074
- nhr-66: (Nematoda Life Stage, expression assay) PMID:33259792
- skp-1: (Nematoda Life Stage, in situ reporter) PMID:12084813
- tag-68: (Nematoda Life Stage, in situ reporter) PMID:17244357
- sri-5: (Nematoda Life Stage, in situ reporter) PMID:29293491
- unc-4: (Nematoda Life Stage, in situ reporter) PMID:17244357
- glb-29: (Nematoda Life Stage, in situ reporter) PMID:18844991
- yop-1: (Nematoda Life Stage, in situ reporter) PMID:21611156
- ceh-79: (Nematoda Life Stage, in situ reporter) PMID:17244357
- tra-3: (Nematoda Life Stage, in situ reporter) PMID:22479198
- cwn-1: (Nematoda Life Stage, in situ reporter) PMID:19154732
- prkl-1: (Nematoda Life Stage, in situ reporter) PMID:21912529
- pezo-1: (Nematoda Life Stage, in situ reporter) PMID:34854875
- nape-2: (Nematoda Life Stage, in situ reporter) PMID:25423491
- hic-1: (Nematoda Life Stage, in situ reporter) PMID:30428353
- gtr-1: (Nematoda Life Stage, in situ reporter) PMID:23554491
- ceh-90: (Nematoda Life Stage, in situ reporter) PMID:17244357
- oig-4: (Nematoda Life Stage, in situ reporter) PMID:21252855
- egl-38: (Nematoda Life Stage, in situ reporter) PMID:17244357
- secs-1: (Nematoda Life Stage, in situ reporter) PMID:17244357
- tra-4: (Nematoda Life Stage, in situ reporter) PMID:17244357
- kpc-1: (Nematoda Life Stage, in situ reporter) PMID:23932402; (Nematoda Life Stage, in situ reporter) PMID:24671950
- ceh-18: (Nematoda Life Stage, in situ reporter) PMID:17244357
- clp-4: (Nematoda Life Stage, in situ reporter) PMID:22479198
- rtfo-1: (Nematoda Life Stage, in situ reporter) PMID:21611156
